RNA-binding protein and cell line: RPS6 K562
Species: Homo sapiens
Database: ENCODE eCLIP, as collected in the RBP Gene Set Collection v1.0
Content: genes whose RNA carries reproducible eCLIP peaks of the protein in the named cell line

Bound RNAs (202):
DKC1, BCL2L2-PABPN1, SNORD83A, AP3D1, CSNK2B, KHSRP, NARF, CEP295, TMEM107, SNORD16, SNORD36C, SEPTIN5, FASTKD4, CCDC124, SEC14L1, PLEKHB2, PPAN-P2RY11, SF3B2, PCBP1, GAPDH, BCR, TRIM44, SNORD92, HNRNPUL2-BSCL2, NOM1,
HNRNPA1P7, MIR3609, FTH1, TRRAP, AHNAK, SNORD14B, SNORD14D, PSMD6, SNHG16, NCOR2, SNORD14C, FAM178B, ACIN1, PABPN1, ATP5ME, POLE, POTEE, PID1, TNPO2, SNORD60, SNRNP200, RNA5SP216, SARS1, MAN2A2, DHFR,
RPL13, RPL13A, DVL1, PIEZO1, JUN, GTF2F1, COX4I1, FAM182B, CALR, PPAN, LARP1, POLG-DT, SNORD91B, PPP1R15A, SNRNP70, RPL14, RABL6, UBR4, GAREM1, TMC6, RSRP1, RPS14, RPL38, SNORD91A, FDFT1,
HSPA8, BRD9, PSAP, OAZ1, PRMT1, SNORD70, HSP90AB1, SMAP2, SF1, ATP5MC3, SNORD37, UBC, RNU6-4P, RNA5SP264, GCNT1, AARS1, MATR3, RPL35, RPL4, SLC25A6, TUBB, ENO1, RPL7A, SRRM2, DYNLL1,
SRRM1, HNRNPF, BAZ1B, RPL37, EIF3B, SRSF6, ACTB, POLR3E, ZFAS1, OPLAH, RNA5SP225, DNMT1, CCDC91, DDX41, MTDH, SCARNA9, RBBP7, H2BC5, RNA5SP355, DOT1L, PFKP, SNHG19, SNORD33, HNRNPU, RPL3,
TSR1, SNORA74A, INCENP, SRSF2, H1-2, HNRNPUL2, SNORD1A, INTS11, SCARNA16, PTMA, RNF168, CD46, ANKRD11, WDR43, POM121C, PIP4K2A, ERCC1, SNORD46, PRPF6, SNORD11B, DIP2A, SNORD12, KDM1A, SOX2-OT, RPS8,
TM9SF3, SNORD35B, MICALL2, SNORD36A, CDV3, LDLR, ATF4, PUM1, FASN, SCD, RPS13, CFL1, SNORD24, NUP153, PGGHG, EEF2, SERBP1, GMPR, SNHG20, ADAMTS14, NOP58, SNHG4, ZNF536, PRAME, SNORD105B,
SNORD14E, HNRNPD, ISYNA1, PRRC2A, RPS12, SNORD4A, SNORD41, NDUFA13, SFPQ, RPS18, RHOXF2, IER2, VEGFA, LMNA, RPS11, HMGN2, RPL23A, EPPK1, RC3H1, GUK1, NOP56, SNORD57, ARGLU1, SNORD56, NACA,
SNORD53, SNORD118
